spondylometaphyseal dysplasia with corneal dystrophy
Drosophila melanogaster, Alliance of Genome Resources disease annotations

A spondylometaphyseal dysplasia characterized by spondylometaphyseal dysplasia and corneal dystrophy that has material basis in homozygous or compound heterozygous mutation in the PLCB3 gene on chromosome 11q13.1.

Identifier: DOID:0112303
Synonyms: PLCB3-RELATED CONDITION; SMDCD
Parent terms: is a autosomal recessive disease; is a spondylometaphyseal dysplasia; is a corneal dystrophy
Evidence codes: IEA electronic annotation

Associated genes (1):
- Plc21C (Phospholipase C at 21C): implicated via orthology, IEA based on PLCB3 (Hsa)
